Organism: Homo sapiens
Source: Harmonizome dataset TargetScan Predicted Nonconserved microRNA Targets
Set type: microRNA
Association: target gene-microRNA associations predicted using nonconserved miRNA seed sequences
Measurement: association by computational motif search

Genes (379):
CORO2B, ARHGEF28, TSEN34, SEC24A, RTL3, ABCC4, PRPF38A, TMPRSS13, TUBE1, ZNG1F, FAM111A, NDE1, CBR1, RAPH1, MAP3K20, TPK1, GTF2B, ZNG1C, ZNG1B, ZNG1E, CLEC7A, ZNG1A, SELENOF, ST6GALNAC3, RPS6KA6,
NT5C1B, SLC25A20, CHCT1, OAS2, EBAG9, PCDHB16, RMDN2, H2BC12, VPS4B, NEK2, SLC14A2, PLIN1, STX7, EBF1, NDUFAF3, AMN1, ENPP2, TCFL5, CFHR3, ABI3BP, BOLL, CHRNA1, LCOR, KCNA1, CLLU1,
HTR1D, CCDC43, STARD7, IFT52, SLC35F2, YIPF5, ASB5, RFPL4B, ZDHHC18, GOLGA3, SLC35F4, TBX22, PDZD9, TSSK1B, CDKN2B, ERLIN1, ADAMTS1, DBX2, EN2, SLC25A31, ASPH, TTC9, DENND1B, TNFRSF1B, BMP3,
ELOVL5, FNTA, ZDHHC17, PLCL1, ICOS, FNDC3B, MAPK1, TRIM49D1, DNAJA2, RFX3, SIRT5, RDH11, TRIM49D2, MPV17, CNRIP1, NR4A3, ATF7, LRRN1, GLYATL2, IL13RA1, CD1B, MRPS23, ADH7, UST, WWC2,
EIF2AK1, GPR88, YTHDF1, NRP2, DMRT2, PCM1, SLC45A2, SYT15, RAD52, IDO1, POLR3G, KLHL2, OCLN, TRIM48, ZBTB1, CENPK, DISC1, ZNF649, ACAP2, ANGEL2, DNAJC28, ABCA5, STAP1, GNG12, TIGAR,
ANKRD17, LYZ, SOX17, NPNT, CAMK2D, KIAA1217, ZNF283, ZMAT4, PIGM, GKAP1, SEMA3A, GLIPR1L1, PNP, DUSP12, RALGAPA1, TYRP1, COL11A1, ARL17A, HS3ST2, BAALC, GALNS, ZNF793, C11orf87, GYG1, GATA6,
CAB39, CLOCK, N4BP2L1, NR2F2, MASP1, FAIM, TIA1, LGI1, BRCC3, MCUR1, DNMT1, CCR9, CSNK1G3, P2RY13, SHTN1, SELENOS, ASPRV1, CYP39A1, PEX19, TESMIN, COQ10A, GLCCI1, RNF212, SMARCAD1, GIMAP4,
DNAAF5, PARD6G, CLIP1, DIMT1, INVS, ZEB1, NR5A2, PPP1R3B, YBX2, NEDD9, TPRG1, KCTD18, SLK, DIDO1, ABHD12B, MAN1A1, SLC5A8, KLF10, OMA1, CHI3L1, SYNC, LRP2BP, FPGT, TRIM24, RASGRP1,
CDH12, ARL2BP, RCHY1, CTNNA3, ERO1B, SUPT20H, NAA25, NEK6, PSME4, SLC10A7, MCHR2, GIPC2, GNRHR, HSBP1, DNAAF9, ZNF367, NETO2, CDADC1, PIGN, GRK3, GOSR2, BCL2L15, RCCD1, ZNF540, SLC2A10,
ATPSCKMT, UFL1, ALS2, RAP2A, CNR1, RBFA, PNPT1, RBM3, GTF2H5, DMXL2, TFRC, PRORP, ITGB8, RC3H1, MRI1, ZDHHC15, B3GNT2, BLMH, SEPHS1, ERCC4, HPSE, ERO1A, PTCH1, CERT1, DVL3,
FAHD1, C2CD4A, TMCO1, FAM133B, CD300E, HAL, DNAJB14, CCDC69, AFP, FGF13, PDE8B, KCTD9, CLEC5A, BPTF, TAF2, ZKSCAN3, MATCAP2, GNPNAT1, PGM2L1, TOMM6, RUNX1, KMT5B, SLC24A3, CRYM, POT1,
TMEM138, USP14, KLHL42, ATP6V1G2, LGI2, RRAGB, NECAP1, PRUNE2, BMS1, SLC35A3, CTSZ, MDGA2, ATAD1, PHF14, ADIPOQ, H2AZ2, ATXN7L3, LRRIQ3, SLC1A3, YES1, VEZF1, EHHADH, LEPR, HAPLN1, PPT1,
ANO6, CHAMP1, FGD5, ATXN1, DTNA, RAB33B, TMTC2, SPRED1, POLR2G, KLHL5, ABRAXAS2, ANP32E, DIAPH2, SPIN4, LYPLAL1, DSC2, TXNDC12, WIZ, PNKD, TSEN15, ZNF714, SLITRK3, ATP13A3, DNALI1, CCSER2,
MTO1, WIPF3, SPRYD4, A1CF, USP8, RAI14, FAM149A, RAB27B, TLCD4, GABRP, TACR1, HMGN1, ATP11B, SEC14L1, COX11, SCCPDH, ENAH, APOF, CSMD3, RELA, ZBTB8B, ZBED3, COMMD10, SRP54, SLC47A1,
ZNF800, UBP1, EHD4, ALDH1A3, BTG1, SPRR2B, FBXO17, ARHGAP24, KCTD3, OTUD6B, ASB4, MRPL34, ZNF514, RBM12B, TAFA1, GALNT13, LOC401052, PHTF2, LGSN, RAB11A, RMDN3, PTPRO, TDRD7, ZDHHC23, KLHL25,
LDLRAD2, CREB5, DNAI4, CD83

Gene list: hsa-miR-3161
Link: http://www.targetscan.org/cgi-bin/targetscan/vert_70/targetscan.cgi?mirg=hsa-miR-3161
